Cell type: Microglial cell, Brain, Glioma
Species: Homo sapiens
Database: CellMarker 2.0
Cell Ontology: CL:0000129
Papers: Single-cell profiling of human gliomas reveals macrophage ontogeny as a basis for regional differences in macrophage activation in the tumor microenvironment. Genome biology 2017 (PMID 29262845) | Multifaceted microglia - key players in primary brain tumour heterogeneity. Nature reviews. Neurology 2021 (PMID 33692572) | A distinct microglial subset at the tumor–stroma interface of glioma. Glia 2021 (PMID 33704822) | The immune landscape of common CNS malignancies: implications for immunotherapy. Nature reviews. Clinical oncology 2021 (PMID 34117475) | Single-cell analysis of human glioma and immune cells identifies S100A4 as an immunotherapy target. Nature communications 2022 (PMID 35140215)
Tissue: Brain
Condition: Glioma

Marker genes (22):
- ADORA3 (adenosine A3 receptor): experiment (PMID 33704822); single-cell sequencing (PMID 29262845)
- ADRB2 (adrenoceptor beta 2): single-cell sequencing (PMID 29262845)
- BHLHE41 (basic helix-loop-helix family member e41): review (PMID 35140215); single-cell sequencing (PMID 29262845)
- BIN1 (bridging integrator 1): single-cell sequencing (PMID 29262845)
- CCL4 (C-C motif chemokine ligand 4): single-cell sequencing (PMID 29262845)
- CD68 (CD68 molecule): review (PMID 34117475)
- CX3CR1 (C-X3-C motif chemokine receptor 1): experiment (PMID 33704822)
- GPR34 (G protein-coupled receptor 34): experiment (PMID 33704822)
- KLF2 (KLF transcription factor 2): single-cell sequencing (PMID 29262845)
- NAV3 (neuron navigator 3): single-cell sequencing (PMID 29262845)
- OLFML3 (olfactomedin like 3): experiment (PMID 33704822)
- P2RY12 (purinergic receptor P2Y12): experiment (PMID 33704822); review (PMID 33692572, 35140215); single-cell sequencing (PMID 29262845)
- RHOB (ras homolog family member B): single-cell sequencing (PMID 29262845)
- SALL1 (spalt like transcription factor 1): experiment (PMID 33704822); single-cell sequencing (PMID 29262845)
- SIGLEC8 (sialic acid binding Ig like lectin 8): experiment (PMID 33704822); single-cell sequencing (PMID 29262845)
- SLC1A3 (solute carrier family 1 member 3): single-cell sequencing (PMID 29262845)
- SLC2A5 (solute carrier family 2 member 5): experiment (PMID 33704822)
- SORL1 (sortilin related receptor 1): review (PMID 35140215)
- SPRY1 (sprouty RTK signaling antagonist 1): review (PMID 35140215); single-cell sequencing (PMID 29262845)
- SRGAP28: review (PMID 35140215)
- TAL1 (TAL bHLH transcription factor 1, erythroid differentiation factor): single-cell sequencing (PMID 29262845)
- TMEM119 (transmembrane protein 119): experiment (PMID 33704822); review (PMID 35140215)
